protein kinase A catalytic subunit binding
Homo sapiens, Harmonizome dataset GO Molecular Function Annotations 2023

Interacting selectively and non-covalently with one or both of the catalytic subunits of protein kinase A. (Gene Ontology, GO_0034236)

Link: http://amigo.geneontology.org/amigo/term/GO:0034236
Set type: molecular function
Association: gene-molecular function associations from curated gene annotations
Measurement: association by literature curation

Genes (13):
PRKAR1A, CSK, GSK3A, PRKAR2A, SOX9, EZR, PKIA, PJA2, KCNQ1, GSK3B, RYR2, PRKAR1B, PRKAR2B
